Organism: Rattus norvegicus
Source: TISSUES (Jensen lab), experiments channel; confidence from 1 to 5 (part 1 of 4)
Aspect: BrendaTissueOBO

Genes annotated directly (19):
- Ahi1 (Abelson helper integration site 1): confidence 2, BodyMap | confidence 1, BodyMap
- Ncbp2 (nuclear cap binding protein subunit 2): confidence 2, BodyMap; Array
- Nup214 (nucleoporin 214): confidence 1, BodyMap | confidence 2, BodyMap
- Lsm5 (LSM5 homolog, U6 small nuclear RNA and mRNA degradation associated): confidence 1, BodyMap | confidence 2, BodyMap
- Ak6 (adenylate kinase 6): confidence 0, BodyMap | confidence 1, BodyMap
- Exoc7 (exocyst complex component 7): confidence 0, BodyMap; Array
- AY172581.9: confidence 4, BodyMap
- Palm2akap2 (PALM2 and AKAP2 fusion): confidence 0, Array; BodyMap | confidence 2, BodyMap
- Psme1 (proteasome activator subunit 1): confidence 3, Array | confidence 1, BodyMap
- Mthfr (methylenetetrahydrofolate reductase): confidence 3, Array | confidence 1, BodyMap
- Cox6b1 (cytochrome c oxidase subunit 6B1): confidence 3, BodyMap | confidence 2, BodyMap
- Mtarc2 (mitochondrial amidoxime reducing component 2): confidence 1, BodyMap | confidence 2, Array
- mt-Co1 (cytochrome c oxidase I, mitochondrial): confidence 3, Array | confidence 4, BodyMap
- Gnas (GNAS complex locus): confidence 3, Array | confidence 0, BodyMap
- Crybg3 (crystallin beta-gamma domain containing 3): confidence 2, BodyMap | confidence 1, BodyMap
- LOC102555453 (60S ribosomal protein L12-like): confidence 3, Array | confidence 0, BodyMap
- Ankrd12 (ankyrin repeat domain 12): confidence 0, BodyMap | confidence 2, BodyMap
- Egr1 (early growth response 1): confidence 3, Array | confidence 1, BodyMap
- AY172581.24: confidence 4, BodyMap

Genes annotated directly: confidence 1, BodyMap (4878):
2010315B03Rikl, 2610318N02Rikl, 2700097O09Rikl, 4930488N24Rikl, 4933427D14Rikl, 6430548M08Rikl, 9530082P21Rikl, A0A0G2JZV7_RAT, A0A0G2K5H6_RAT, A3galt2, Aaas, Aadacl4fm2, Aak1, Aamdc, Aar2, Aars2, Aarsd1, Aasdh, Aatf, Abca2, Abca3, Abca7, Abca8a, Abcb10, Abcb6,
Abcb8, Abcc4, Abcd2, Abcd4, Abcg2, Abcg3l1, Abcg3l3, Abhd1, Abhd11, Abhd17b, Abhd17c, Abhd18, Abhd5, Abhd6, Abhd8, Abi3, Abi3bp, Abitram, Abl1, Abl2, Abraxas1, Abraxas2, Abtb1, Abtb2, Acaa1a,
Acacb, Acad10, Acad11, Acad8, Acad9, Acadsb, Acap3, Acat2l1, Acbd3, Acbd4, Acbd5, Accs, Acer3, Ackr3, Ackr4, Acot11, Acot13, Acox3, Acp2, Acp6, Acrbp, Acsf2, Acsf3, Acsm5, Acss1,
Acss3, Acta1, Actn2, Actn3, Actr1b, Actr5, Actr6, Actr8, Acvr1b, Acvrl1, Adam15, Adam4, Adam8, Adam9, Adamts9, Adamtsl4, Adap2, Adarb1, Adat1, Adat2, Adck1, Adck2, Adck5, Adcy3, Adcy4,
Adgb, Adgrb2, Adgre1, Adgrf5, Adgrg1, Adgrg5, Adgrg6, Adgrl4, Adhfe1, Adi1, Adora2a, Adpgk, Adrb3, Adss1, Aebp2, Aen, Afap1l2, Afg2a, Afg2b, Afg3l1, Afmid, Agap1, Agap3, Agbl3, Agbl4-2,
Agbl5, Ager, Agfg2, Agk, Agl, Agmo, Ago3, Ago4, Agpat1, Agpat3, Agpat4, Agpat5, Agtpbp1, Agtrap, Ahcyl1, Ahcyl2, Ahdc1, Aif1l, Aig1, Aip, Airim, Ajuba, Akap17a, Akap17b, Akap7,
Akr1e2, Akt1s1, Alas2, Aldh16a1, Aldh1a1, Aldh5a1, Alg1, Alg11, Alg12, Alg13, Alg14, Alg2, Alg3, Alg6, Alg8, Alg9, Alkbh1, Alkbh4, Alkbh5, Alkbh7, Alkbh8, Alox12, Alox5, Alox5ap, Als2,
Ambra1, Amdhd2, Amer1, Ammecr1, Ammecr1l, Amn1, Amotl1, Amotl2, Ampd2, Ampd3, Amt, Amz2, Anapc10, Anapc11, Anapc7, Angpt1, Angpt2, Angptl2, Angptl4, Angptl7, Angptl8, Ankef1, Ankh, Ankle1, Ankrd1,
Ankrd13d, Ankrd16, Ankrd26, Ankrd33b, Ankrd37, Ankrd39, Ankrd42, Ankrd49, Ankrd50, Ankrd52, Ankrd53, Ankrd54, Ankrd6, Ankrd63, Ankrd9, Anks1a, Anks3, Anln, Ano1, Ano10, Antkmt, Aoc3, Aox1, Aox2, Ap1ar,
Ap1g2, Ap1m2, Ap1s2, Ap2a1, Ap3s2, Ap4e1, Ap4m1, Ap5b1, Ap5s1, Apaf1, Apcdd1l, Apex2, Apip, Apobec2, Apobec3, Apol11a, Apol7bl1, Apold1, Apom, Apoo, Apool, Appl2, Aptx, Arap1, Arfgap3,
Arfgef2, Arhgap10, Arhgap18, Arhgap19, Arhgap21, Arhgap26, Arhgap27, Arhgap29, Arhgap31, Arhgap35, Arhgap39, Arhgap5, Arhgef10, Arhgef11, Arhgef12, Arhgef18, Arhgef25, Arhgef39, Arid1b, Arid3a, Arid3b, Arid4b, Arid5a, Ark2n, Arl13b,
Arl15, Arl16, Arl5b, Arl6, Arl8a, Armc10, Armc5, Armc7, Armc8, Armc9, Armcx3, Armcx5, Armh3, Arpin, Arrb1, Arrdc2, Arrdc4, Arsa, Arsb, Arsk, Arsl, Art3, Arv1, Arvcf, Arxes2,
As3mt, Asb13, Asb16, Asb6, Asb7, Ascc2, Asmtl, Asns, Aspa, Asph, Aste1, Atad3a, Atat1, Atf5, Atf6, Atf6b, Atf7, Atg10, Atg14, Atg16l2, Atg2b, Atg4c, Atg4d, Atg5, Atg7,
Atg9a, Atmin-ps2, Atp10d, Atp11a, Atp11c, Atp13a2, Atp13a3, Atp23, Atp2a1, Atp5mpl, Atp6v0e2, Atp8b2, Atp8b4, Atp9a, Atpaf1, Atpaf2, Atpsckmt, Atr, Atraid, Atrip, Atrnl1, Atxn1, Atxn1l, Atxn2, Atxn7,
Atxn7l1, Atxn7l2, Aunip, Aurkc, Aven, Avil, Avpi1, AY172581.1, AY172581.12, AY172581.13, AY172581.16, AY172581.4, AY172581.6, B3galnt1, B3galt2, B3galt4, B3galt6, B3gnt5, B4galt3, B4galt5, B4galt7, B9d2, Babam2, Bace1, Bach2,
Bag4, Bahd1, Baiap2, Baiap2l1, Baiap3, Bank1, Bard1, Batf, Batf3, Bax, Bbln, Bbs10, Bbs12, Bbs2, Bbs4, Bbs5, Bbs9, Bcam, Bcar3, Bcat1, Bcat2, Bccip, Bche, Bcl2l12, Bcl2l14,
Bcl7b, Bcl9l, Bclaf3, Bcor, Bcr, Bcs1l, Bdh2, Bend5, Best1, Bfar, Bfsp2, Bhlhe40, Bicral, Bik, Bivm, Bkgd, Blcap, Bles03, Blk, Blm, Blnk, Bloc1s3, Bloc1s5, Bloc1s6, Bltp3b,
Blvrb, Blzf1, Bmp1, Bmpr2, Bnip1, Bnip3, Bod1, Bola1, Bola3, Bora, Borcs5, Borcs6, Bpgm, Bpnt2, Braf, Brat1, Brca2, Brd10, Brd2, Brd3, Brd4, Brd9, Brf2, Bri3, Bri3bp,
Brpf1, Brpf3, Bsdc1, Bspry, Btbd10, Btbd19, Btbd2, Btbd3, Btbd6, Btbd9, Btd, Btla, Btrc, Bud23, Bysl, C10h17orf58, C10h17orf75, C10h1orf35, C11h21orf91, C11h22orf39, C11h3orf38, C11h3orf70, C130050O18Rikl, C13h1orf115, C13h1orf21,
C13h1orf53, C13h1orf74, C15h14orf93, C15h8orf58, C16h19orf44, C17h7orf25, C18h5orf63, C19h1orf198, C1d, C1galt1, C1galt1c1, C1h10orf143, C1h10orf88, C1h19orf12, C1h19orf48, C1h6orf120, C1h9orf40, C1h9orf85, C1qtnf1, C2, C2cd2, C2cd2l, C2cd3, C2cd5, C2h1orf52,
C2h4orf33, C2h4orf46, C2h5orf22, C2h5orf34, C3h15orf62, C3h9orf78, C4a, C4b, C4h12orf60, C4h2orf42, C5h1orf122, C5h1orf159, C5h1orf174, C5h1orf50, C6h14orf180, C7h19orf25, C7h8orf76, C7h8orf82, C8g, C8h11orf71, C8h19orf38, C9orf72, Ca14, Ca6, Caap1,
Cab39l, Cabcoco1, Cables1, Cabp4, Cabyr, Cacfd1, Cacnb1, Cactin, Cad, Cadm1, Cadm3, Cald1, Calhm2, Calhm6, Calml3, Camk1d, Camk2g, Camk2n1, Camkk2, Camkmt, Camp, Camsap1, Camsap2, Camta2, Cant1,
Capn10, Capn13, Capn15, Caprin2, Card19, Carf, Carm1, Carmil1, Cars1, Cars2, Casd1, Casp12, Casp9, Casq1, Castor1, Castor2, Cavin2, Cbfa2t3, Cblb, Cbll1, Cbr3, Cbr4, Cbx2, Cbx6, Cbx7,
Cbx8, Cc2d1a, Ccar2, Ccdc102a, Ccdc120, Ccdc126, Ccdc127, Ccdc134, Ccdc136, Ccdc137, Ccdc14, Ccdc15, Ccdc150, Ccdc163, Ccdc167, Ccdc17, Ccdc18, Ccdc181, Ccdc187, Ccdc22, Ccdc25, Ccdc28b, Ccdc3, Ccdc32, Ccdc34,
Ccdc39, Ccdc43, Ccdc51, Ccdc57, Ccdc59, Ccdc6, Ccdc61, Ccdc62, Ccdc66, Ccdc69, Ccdc71, Ccdc71l, Ccdc74a, Ccdc77, Ccdc80, Ccdc86, Ccdc88a, Ccdc88b, Ccdc90b, Ccdc91, Ccdc92, Ccdc93, Ccdc97, Ccer2, Cchcr1,
Ccl24, Ccl4, Ccl5, Ccl6, Ccl7, Ccn3, Ccnb1ip1, Ccnf, Ccnjl, Ccnk, Ccnq, Ccnyl1, Ccp110, Ccr1, Ccr4, Ccr5, Ccr6, Ccr8, Ccs, Ccsap, Ccser1, Ccser2, Cd14, Cd160, Cd163,
Cd164l2, Cd180, Cd19, Cd200r1, Cd22, Cd226, Cd244, Cd300le, Cd300lg, Cd302, Cd320, Cd33, Cd34, Cd36, Cd40lg, Cd46, Cd5l, Cd68, Cd7, Cd72, Cd79a, Cd80, Cd84, Cd96, Cd99,
Cd99l4, Cdadc1, Cdc14a, Cdc25a, Cdc25c, Cdc40, Cdc42bpb, Cdc42bpg, Cdc42ep4, Cdc45, Cdc6, Cdc7, Cdc73, Cdca5, Cdh1, Cdh24, Cdh5, Cdhr1, Cdin1, Cdk10, Cdk11b, Cdk20, Cdk5r1, Cdk5rap1, Cdk5rap2,
Cdkn1a, Cdon, Cdpf1, Cdr2, Cdt1, Cdyl, Cdyl2, Ceacam18, Ceacam9, Cebpa, Cebpzos, Celsr1, Cemip2, Cenpa, Cenph, Cenpi, Cenpk, Cenpl, Cenpm, Cenpn, Cenpo, Cenpt, Cenpu, Cenpv, Cep112,
Cep131, Cep135, Cep15, Cep162, Cep164, Cep170, Cep19, Cep192, Cep250, Cep41, Cep44, Cep57l1, Cep63, Cep68, Cep70, Cep72, Cep76, Cep83, Cep85l, Cep97, Cers4, Cers6, Cfap141, Cfap157, Cfap276,
Cfap298, Cfap410, Cfap97, Cfh, Cfl2, Chac2, Chaf1a, Chaf1b, Chchd2l2, Chchd4, Chchd5, Chd1l, Chd7, Chek2, Cherp, Chic1, Chit1, Chl1, Chlsn, Chmp1b2, Chmp2b, Chmp4b, Chmp4bl1, Chmp4c, Chmp6,
Chpf, Chpf2, Chst11, Chst2, Chsy1, Chtf18, Ciao3, Cideb, Ciita, Cilk1, Cimip2a, Cinp, Cip2a, Cisd2, Cisd3, Cish, Ciz1, Ckap2, Ckap2l, Cklf, Ckm, Clasrp, Clcc1, Clcn5, Clcn6,
Clcn7, Cldn1, Cldn12, Cldn15, Cldnd1, Clec11a, Clec2d2l1, Clec2d2l3, Clec2l, Clec3b, Clec4a, Clec4a1, Clec4a3, Clec4m, Clic3, Clip1, Clmb, Cln3, Cln6, Cln8, Clock, Clp1, Clpp, Clspn, Clstn1,
Clstn3, Clybl, Cma1, Cmbl, Cmc1, Cmip, Cmpk2, Cmtm4, Cmtm7, Cmtr2, Cnbd2, Cndp2, Cnih4, Cnn1, Cnnm3, Cnot11, Cnot12, Cnpy3, Cnpy4, Cnr2, Cntf, Cntln, Cntn1, Cntrob, Coa4,
Coa7, Coa8, Coasy, Cog1, Cog6, Cog8, Coil, Col14a1, Col17a1, Col18a1, Col4a1, Col4a2, Col5a1, Col5a3, Col6a2, Col6a5, Colec12, Commd2, Commd5, Comtd1, Coprs, Cops6, Cops7b, Copz2, Coq10a,
Coq2, Coq4, Coq5, Coq6, Coq7, Coq8b, Coro1c, Coro2b, Coro7, Cox10, Cox15, Cox18, Cox19, Coxfa4l3, Cpa3, Cpd, Cpeb4, Cped1, Cplane2, Cpne2, Cpne3, Cpox, Cpsf1, Cpxm1, Cpxm2,
Cradd, Cramp1, Crat, Crb3, Creb3l2, Crebl2, Creld1, Crispld2, Crkl, Crnkl1, Crtc1, Crtc3, Cry1, Cry2, Crybg1, Cryl1, Cryzl1, Csf1, Csf1r, Csf2ra, Csf2rb, Csgalnact1, Csgalnact2, Csnk1e, Csnk1g1,
Csrnp2, Cst6, Cst7, Cstf1, Cstf2, Cstf2t, Cstpp1, Ctbp2, Ctc1, Ctdnep1, Ctnnal1, Ctns, Ctsf, Cttnbp2nl, Ctu1, Cuedc1, Cuedc2, Cul7, Cutc, Cwc22, Cwc25, Cwc27, Cxcl10, Cxcl12, Cxcl9,
Cxcr3, Cxcr5, Cxcr6, Cxhxorf38, Cyb561a3, Cyb561d2, Cyb5d1, Cyb5r1, Cybrd1, Cyfip1, Cygb, Cyld, Cyp20a1, Cyp2r1, Cyp2u1, Cyp4f17, Cyp4v3, Cyren, Cysltr2, Cystm1, Cyth3, Cyth4, Cytl1, Czib, D2hgdh,
D3Z7Y4_RAT, D3Z874_RAT, D3Z940_RAT, D3ZAB3_RAT, D3ZD02_RAT, D3ZE08_RAT, D3ZE74_RAT, D3ZFF8_RAT, D3ZGW6_RAT, D3ZGY4_RAT, D3ZHE6_RAT, D3ZJD3_RAT, D3ZLM1_RAT, D3ZLR0_RAT, D3ZMY4_RAT, D3ZN57_RAT, D3ZNA3_RAT, D3ZNL9_RAT, D3ZPL5_RAT, D3ZQM9_RAT, D3ZQR5_RAT, D3ZS15_RAT, D3ZS78_RAT, D3ZU48_RAT, D3ZU53_RAT,
D3ZV29_RAT, D3ZWF4_RAT, D3ZX87_RAT, D3ZXG1_RAT, D3ZXT7_RAT, D3ZZ08_RAT, D4A242_RAT, D4A3D1_RAT, D4A422_RAT, D4A5L9_RAT, D4A5Y5_RAT, D4A6V3_RAT, D4A829_RAT, D4A861_RAT, D4A883_RAT, D4AAQ0_RAT, D4AB39_RAT, D4ACK9_RAT, D4ADK9_RAT, D4AE02_RAT, D4AE42_RAT, Da2-19, Dact1, Daglb, Dalrd3,
Dap, Dapk1, Dapl1, Dapp1, Dars2, Daxx, Dbf4, Dbndd1, Dbndd2, Dbr1, Dbt, Dcaf10, Dcaf12, Dcaf15, Dcaf17, Dcaf4, Dcaf7, Dcbld1, Dclre1a, Dclre1b, Dcp1a, Dcp1b, Dcp2, Dcph1, Dcps,
Dctd, Dcun1d1, Dcun1d3, Dcun1d4, Dcxr, Dda1, Ddah2, Ddb2, Ddhd1, Ddi2, Ddias, Ddx19a, Ddx27, Ddx28, Ddx31, Ddx41, Ddx51, Ddx54, Ddx55, Ddx56, Ddx59, Dear, Dedd, Dedd2, Def8,
Degs1, Dele1, Dennd10, Dennd11, Dennd1a, Dennd2b, Dennd4a, Dennd4b, Dennd5a, Dennd5b, Dennd6b, Depdc1b, Depdc5, Depp1, Deptor, Des, Desi1, Desi2, Det1, Dexi, Dffa, Dffb, Dgkq, Dhcr24, Dhdds,
Dhdh, Dhodh, Dhrs1, Dhrs11, Dhrs13, Dhrs3, Dhrs4, Dhrs7l1, Dhrsx, Dhx16, Dhx29, Dhx32, Dhx33, Dhx35, Dhx37, Dhx38, Dhx40, Dhx58, Dhx8, Diaph1, Diaph3, Dicer1, Dimt1, Dip2a, Dip2c,
Dipk1b, Dipk2a, Dis3l, Disp1, Dixdc1, Dkk4, Dleu7, Dlg3, Dlg4, Dll4, Dmac1, Dmap1, Dmpk, Dmrt2, Dmwd, Dnaaf10, Dnaaf2, Dnaaf5, Dnai4, Dnai7, Dnajb12, Dnajb13, Dnajb2, Dnajb4, Dnajc16,
Dnajc17, Dnajc18, Dnajc19, Dnajc21, Dnajc24, Dnajc25, Dnajc27, Dnajc30, Dnajc4, Dnal1, Dnal4, Dnase2, Dnhd1, Dnlz, Dnmt3b, Dnph1, Dnttip1, Doc2g, Dock1, Dock5, Dock7, Dohh, Dok1, Dok3, Dok5,
Dolk, Dolpp1, Donson, Dot1l, Dpagt1, Dpcd, Dpep2, Dph1, Dph2, Dph3, Dph5, Dph6, Dph7, Dpm1, Dpp9, Dppa3, Dpt, Dpy19l3, Dpy19l4, Dqx1, Dram1, Drc8, Drosha, Dsc2, Dsc3,
Dscc1, Dse, Dsn1, Dstyk, Dtd2, Dtl, Dtnbp1, Dtwd1, Dtx2, Dtx3, Dtx3l, Dtx4, Dus2, Dus3l, Dusp10, Dusp12, Dusp16, Dusp18, Dusp19, Dusp3, Dusp4, Dusp7, Dux4, Dvl1, Dvl2,
Dvl3, Dxo, Dym, Dync2h1, Dync2i2, Dync2li1, Dynll2, Dynlt2b, Dyrk1b, E2f1, E2f3, E2f6, E2f7, E2f8, E4f1, E9PSU5_RAT, Ebag9, Ebf1, Ebf2, Ebi3, Ebpl, Ecd, Echdc3, Ecsit, Edc3,
Edem2, Edrf1, Eea1, Eef1akmt1, Eef1akmt2, Eef1akmt4, Eef1e1, Eefsec, Eeig1, Eeig2, Eepd1, Efcab14, Efcab7, Efemp2, Efl1, Efnb2, Efs, Egfl7, Egfl8, Egfr, Ehbp1, Ehd1, Ehd2, Ehhadh, Ehmt1,
Eid2b, Eif2ak4, Eif4e3, Eif4g1, Eif5b-2, Eipr1, Elac2, Elf3, Elf4, Elk1, Elk3, Ell, Ell2, Ell3, Elmo2, Elmo3, Elmod2, Elmod3, Elovl6, Elp5, Elp6, Emc1, Emc6, Emc9, Emcn,
Eme1, Emid1, Emilin1, Eml2, Eml3, Emp1, Enah, Enc1, Endov, Eng, Engase, Enoph1, Enpp4, Enpp5, ENSRNOP00000053070, ENSRNOP00000064495, ENSRNOP00000066610, Entpd1, Entpd5, Entpd6, Entpd7, Entrep3, Eny2, Eogt, Eola1,
Epas1, Epb41l4a, Epb41l5, Epc2, Epcam, Ephb2, Ephb4, Eral1, Erc1, Ercc2, Ercc3, Ercc5, Ercc6, Ercc6l, Erf, Erg28, Eri2, Erich1, Erlin1, Erlin2, Ermard, Ern1, Ero1a, Erp27, Esam,
Esco2, Esf1, Espl1, Esrp2, Ess2, Etfbkmt, Ethe1, Etl4, Ets2, Etv6, Eva1b, Exd2, Exo5, Exoc3l4, Exoc8, Exog, Exosc2, Exosc3, Exosc4, Exosc5, Exosc6, Ext1, Ext2, Extl3, Eya1,
Eya2, Ezh1, F11r, F1LT30_RAT, F1LT46_RAT, F1LTD4_RAT, F1LTY5_RAT, F1LU15_RAT, F1LUW0_RAT, F1LVK8_RAT, F1LVS5_RAT, F1LWD1_RAT, F1LXA1_RAT, F1LYU4_RAT, F1LZ11_RAT, F1LZH0_RAT, F1LZY4_RAT, F1M034_RAT, F1M0B7_RAT, F1M1Q7_RAT, F1M3Y4_RAT, F1M405_RAT, F1M4I8_RAT, F1M556_RAT, F1M5G7_RAT,
F1M5X4_RAT, F1M663_RAT, F1MA00_RAT, F1MAE7_RAT, F2rl3, F3, F7EUP0_RAT, F7F730_RAT, F7F9J5_RAT, F7FKF2_RAT, F8, F8a1, Faap100, Faap20, Faap24, Fadd, Fads1, Fads2, Fads3, Faf2, Fahd1, Fahd2a, Fam110a, Fam117b, Fam13a,
Fam149b1, Fam151a, Fam167a, Fam168a, Fam169b, Fam171a2, Fam174a, Fam174c, Fam185a, Fam199x, Fam204a, Fam20b, Fam220a, Fam222b, Fam227b, Fam241a, Fam32al1, Fam53a, Fam53c, Fam72a, Fam76a, Fam98a, Fam98c, Fan1, Fanca,
Fancb, Fancc, Fancl, Farp2, Fastk, Fastkd1, Fastkd3, Fat1, Fat2, Faxdc2, Fbf1, Fbl, Fbln1, Fbn1, Fbrs, Fbrsl1, Fbxl17, Fbxl19, Fbxl2, Fbxl22, Fbxl4, Fbxl6, Fbxo10, Fbxo25, Fbxo31,
Fbxo32, Fbxo33, Fbxo34, Fbxo42, Fbxo46, Fbxo6, Fbxo8, Fbxw11, Fbxw17, Fbxw7, Fbxw8, Fbxw9, Fcer2, Fcgr1a, Fcgr2b, Fcgr3a, Fcho2, Fchsd1, Fcmr, Fcnb, Fcrl2, Fcrl5, Fcrla, Fdx2, Fdxacb1,
Fech, Fem1a, Fem1c, Fermt1, Fes, Fez2, Fgd2, Fgd3, Fgl2, Fgr, Fhip1b, Fhl1, Fig4, Fignl1, Filip1l, Fitm2, Fiz1, Fkbp10, Fkbp14, Fkbp7, Fkbp9, Fkbpl, Fkrp, Fktn, Flad1,
Flcn, Flnb, Flt1, Flvcr1, Flywch1, Fn3krp, Fnbp1, Fnbp1l, Fndc3b, Fndc8, Fndc9, Fnip2, Focad, Folr2, Foxj2, Foxk1, Foxm1, Foxo1, Foxo3, Foxo4, Foxp4, Fpgs, Fpgt, Frat2, Frmd4a,
Frmd4b, Frmd8, Frrs1, Frs2, Fry, Fsaf1, Fsbp, Fsip1, Fto, Ftsj1, Fubp3, Fuca2, Fundc2, Fut4, Fxn, Fxyd3, Fzd4, Fzd7, Fzr1, G4, G6pc3, Gab1, Gab2, Gadd45b, Gadd45g,
Galc, Galk1, Galk2, Galm, Galns, Galnt10, Galnt12, Galnt18, Galnt2, Galnt7, Gan, Ganc, Garre1, Gas1, Gas2l3, Gask1b, Gata3, Gatb, Gatc, Gatd1, Gatm, Gba1, Gbe1, Gbf1, Gbp4,
Gc, Gca, Gcc1, Gcc2, Gcfc2, Gcgr, Gcm2, Gcnt1, Gcnt7, Gcsam, Gcsh, Gdap2, Gdf11, Gemin2, Gemin5, Gemin6, Gemin7, Gemin8, Gen1, Get1, Get3, Get4, Gfm2, Gfod1, Gfod2,
Gfpt1, Gfpt2, Gfra3, Gga1, Gga2, Gga3, Ggact, Ggct, Ggps1, Ggta1, Ghrl, Gid4, Gigyf2, Gin1, Gins1, Gins3, Gja1, Gjb6, Gk5, Gkap1, Gla, Glb1, Glb1l, Gli4, Glipr2,
Glod5, Glrx, Glrx5, Glt8d1, Gltpd2, Glyat, Glyctk, Gmds, Gmeb1, Gmeb2, Gmip, Gmppa, Gmppb, Gmpr2, Gna11, Gna15, Gnaq, Gnb4, Gng12, Gng2, Gnl1, Gnl2, Gnpnat1, Gnptab, Golga1,
Golga2, Golga3, Golim4, Golm1, Golm2, Golph3l, Gon4l, Gopc, Gorab, Gorasp1, Gpank1, Gpatch1, Gpatch3, Gpatch4, Gpatch8, Gpbp1l1, Gpd1l, Gphra, Gpihbp1, Gpkow, Gpld1, Gpm6b, Gpn1, Gpn2, Gpn3,
Gpr107, Gpr132, Gpr137b, Gpr146, Gpr160, Gpr162, Gpr171, Gpr18, Gpr180, Gpr183, Gpr19, Gpr21, Gpr22, Gpr34, Gpr65, Gpr68, Gprasp1, Gprasp2, Gprasp3, Gprin3, Gpsm1, Gpsm2, Gpt, Gpx8, Gramd2b,
Grhl3, Grhpr, Gripap1, Grk4, Grk5, Grpel2, Grwd1, Gsap, Gsdma, Gsta2, Gsta6, Gstcd, Gstm4, Gstz1, Gtf2e1, Gtf2h2, Gtf2h3, Gtf2h4, Gtf2h5, Gtf3a, Gtf3c5, Gtf3c6, Gtpbp1, Gtpbp10, Gtpbp2,
Gtpbp8, Gtse1, Guf1, Gxylt1, Gypc, Gys1, Gzf1, Gzmm, H1f10, H2ac21, H2aj, H6pd, Habp4, Hacd1, Hacd2, Hacd4, Hace1, Hacl1, Hacl2, Hap1, Harbi1, Hars2, Haus5, Haus8l2, Hccs,
Hcfc1r1, Hcst, Hdac10, Hdac4, Hdac5, Hdac8, Hddc2, Hddc3, Hdgfl3, Hdhd5, Hdip1, Heatr3, Heatr5b, Heatr6, Hebp1, Hectd3, Hectd4, Heg1, Hells-2, Helq, Helz2, Hemk1, Hemk2, Heph, Herc3,
Herc6, Herpud2, Hexd, Hexim1, Hexim2, Hey2, Hgh1, Hhip, Hibch, Hif1an, Hinfp, Hint3, Hip1r, Hipk2, Hivep3, Hjurp, Hlcs, Hmga2, Hmgb2-2, Hmgn3, Hmgxb3, Hnrnpc, Hnrnph3, Homer3, Hopx,
Hp, Hpgd, Hps1, Hps4, Hps6, Hrct1, Hs1bp3, Hs2st1, Hs3st1, Hscb, Hsd17b11, Hsdl1, Hsf2, Hsh2d, Hspa12a, Hspa12b, Hspa4l, Hspb8, Hspbap1, Hspbp1, Hspg2, Htatip2, Htatsf1, Htr2b, Htra1,
Htra2, Htra3, Hus1, Hvcn1, HVR01_RAT, Hyal1, Hyal3, Hycc1, Hyls1, Iars1, Iars2, Iba57, Ibsp, Ica1, Ice2, Icmt, Icoslg, Idnk, Idua, Ier3, Iffo1, Ifgga2l1, Ifgga2l2, Ifih1, Ifit1bl,
Ifit2, Ifit3, Ifitm5, Ifrd2, Ift122, Ift140, Ift27, Ift43, Ift52, Ift54, Ift74, Ift81, Ift88, Iftap, Igfbp4, Ighmbp2, Igip, Igkv8-30l1, Igsf10, Igsf7, Igsf8, Igtp, Ikbip, Ikzf5, Il10ra,
Il11ra1, Il12a, Il12rb1, Il12rb2, Il13ra1, Il17rb, Il18bp, Il18r1, Il1r2, Il1rn, Il22, Il22ra2, Il27ra, Il2ra, Il2rb, Il3ra, Il4i1, Il7, Immp1l, Inafm1, Ing2, Ing3, Ing5, Inka2, Inmt,
Ino80, Ino80d, Inpp1, Inpp5a, Inpp5b, Inpp5e, Inpp5f, Inppl1, Insig2, Insr, Ints12, Ints15, Ints2, Ints5, Ints6l, Ints9, Ipmk, Ipo13, Ipo4, Ipp, Ippk, Iqcb1, Iqcc, Iqgap3, Irak2,
Irak3, Irak4, Irf2bp1, Irf2bpl, Irf5, Irf6, Irgm, Irs1, Isg15, Isg20l2, Isoc2a, Isyna1, Itfg2, Itga3, Itga8, Itga9, Itgad, Itgav, Itgax, Itgb1bp2, Itgb3, Itgb3bp, Itgb4, Itgb8, Itgbl1,
Itpk1, Itpkb, Itpkc, Itprip, Itpripl1, Izumo4, Jade2, Jade3, Jagn1, Jam2, Jam3, Jaml, Jazf1, Jdp2, Jkamp, Jmjd4, Jmjd6, Jmjd7, Jmy, Josd1, Josd2, Jrk, Jrkl, Kank1, Kank2,
Kank3, Kap, Kat14, Kat2a, Kat2b, Kat6b, Katna1, Katnb1, Katnip, Kbtbd11, Kbtbd3, Kbtbd4, Kbtbd8, Kcnb1, Kcnj8, Kcnk5, Kcnk6, Kcnrg, Kctd1, Kctd10, Kctd14, Kctd18, Kctd2, Kctd3, Kctd4,
Kctd6, Kctd9, Kdelr2, Kdelr3, Kdm2b, Kdm4b, Kdm6b, Kdm8, Kdsr, Keap1, Khdrbs3, Khk, Khsrp, Kiaa0232, Kiaa0319l, Kiaa0586, Kiaa1191, Kiaa1328, Kiaa1958, Kif14, Kif16b, Kif18a, Kif18b, Kif1c, Kif21b,
Kif24, Kif3a, Kif3b, Kif7, Kifap3, Kifbp, Kin, Kiz, Klc2, Klc3, Klc4, Klf13, Klf2, Klf6, Klf7, Klhdc10, Klhdc4, Klhdc7a, Klhl12, Klhl13, Klhl15, Klhl17, Klhl2, Klhl20, Klhl21,
Klhl25, Klhl36, Klhl42, Klhl5, Klhl7, Klhl8, Klkb1, Klra1, Klrb1f, Kmo, Kmt5a, Knop1, Kntc1, Kpna2l1, Kptn, Krabd3, Krt15, Krt222, Ksr1, Kyat3, Kynu, L3mbtl3, Lacc1, Lactb, Lad1,
Lamb1, Lamb3, Lamc1, Lamc2, Lancl1, Lancl2, Laptm4b, Large1, Larp1b, Lars2, Las1l, Lat2, Lats1, Lax1, Lcmt2, Lcn12, Lctl, Ldaf1, Ldah, Ldhd, Ldlr, Ldlrad1, Ldlrad4, Ldlrap1, Leng9,
Letm1, Letm2, Lfng, Lgals8, Lgalsl, Lgr4, Lhfpl5, Lhfpl6, Lhpp, Lias, Lifr, Lig1, Lilra5, Lilrb3, Lin37, Lin52, Lin54, Lin9, Linc00176, Lingo4, Lipe, Lipt1, Lix1l, Llgl1, Llgl2,
Llph, Lman2l, Lmbrd1, Lmcd1, Lmf1, Lmf2, Lmln, Lmnb2, Lmo2, Lmo4, Lmod3, Lmtk2, Lnpk, Lnx1, Lnx2, LOC100361645, LOC100363112, LOC100363193, LOC100363289, LOC100909797, LOC100910497, LOC100911841, LOC100911902, LOC102547954, LOC102548541,
LOC102555086, LOC102555217, LOC102555377, LOC102555635, LOC102556410, LOC103694506, LOC103695172, LOC108348302, LOC108349606, LOC108349745, LOC108351137, LOC257650, LOC317588, LOC498231, LOC498414, LOC499219, LOC499565, LOC499573, LOC499843, LOC500350, LOC500948, LOC679894, LOC685391, LOC685406, Loxl2,
Lpcat1, Lpcat2, Lpcat4, Lpgat1, Lpin1, Lpin2, Lpin3, Lratd2, Lrch1, Lrg1, Lrguk, Lrif1, Lrp1, Lrp10, Lrp12, Lrp5, Lrp8, Lrr1, Lrrc1, Lrrc14, Lrrc18, Lrrc20, Lrrc28, Lrrc29, Lrrc34,
Lrrc4, Lrrc45, Lrrc57, Lrrc58, Lrrc75a, Lrrc8a, Lrrc8b, Lrrc8c, Lrrc8d, Lrrcc1, Lrrfip2, Lrrk1, Lrrk2, Lrrn3, Lrrn4, Lrsam1, Lrtm2, Lsg1, Lsm1, Lsm10, Lsm11, Lsm2, Lsm6, Lsr, Ltbp4,
Ltbr, Lto1, Luzp1, Lyl1, Lyplal1, Lyrm1, Lyrm4, Lyrm9, Lyset, Lysmd1, Lysmd2, Lysmd3, Lzic, Lztfl1, Lzts2, M0R3M2_RAT, M0R4C5_RAT, M0R4I5_RAT, M0R581_RAT, M0R5A0_RAT, M0R5W5_RAT, M0R5W6_RAT, M0R606_RAT, M0R693_RAT, M0R6A8_RAT,
M0R6D3_RAT, M0R6I1_RAT, M0R701_RAT, M0R789_RAT, M0R7G7_RAT, M0R7Q2_RAT, M0R7S3_RAT, M0R8A4_RAT, M0R8N3_RAT, M0R926_RAT, M0R9G9_RAT, M0R9K2_RAT, M0R9Y9_RAT, M0RA24_RAT, M0RA79_RAT, M0RAB1_RAT, M0RAJ0_RAT, M0RAR2_RAT, M0RAV0_RAT, M0RAW9_RAT, M0RC23_RAT, M0RCB1_RAT, M0RCJ6_RAT, M0RCU6_RAT, M0RD73_RAT,
M0RDJ9_RAT, M0RDV6_RAT, M0RDZ7_RAT, M0RE02_RAT, Mab21l2, Macir, Macrod1, Mad2l1bp, Mad2l2, Madd, Mafb, Maff, Mafg, Maged1, Maged2, Magi3, Magohb, Maip1, Malsu1, Malt1, Mamdc4, Maml1, Maml2, Man2a2, Map1s,
Map3k11, Map3k14, Map3k20, Map3k4, Map3k5, Map3k8, Map4, Map4k3, Map4k5, Map7d1, Map9, Mapda, Mapk1ip1, Mapkbp1, Marchf1, Marchf3, Marco, Mark2, Mark4, Masp2, Mast3, Matk, Matn2, Mavs, Mbd3,
Mbd4, Mbd5, Mbd6, Mbip, Mblac1, Mblac2, Mbnl3, Mboat1, Mbp, Mcam, Mcat, Mcc, Mccc1, Mccc2, Mcee, Mcfd2, Mcm10, Mcm8, Mcm9, Mcmdc2, Mcoln1, Mcoln2, Mcoln3, Mcph1, Mcpt10,
Mcpt1l4, Mcrip1, Mcrip2, Mcu, Mcub, Mcur1, Mdc1, Mdk, Mdp1, Meaf6, Meak7, Med12, Med12l, Med16, Med17, Med18, Med19, Med25, Med26, Med28, Med29, Med31, Med7, Mef2c, Mefv,
Megf9, Meis1, Meis2, Meis3, Melk, Men1, Meox2, Mepce, Mertk, Mesd, Mest, Metrn, Mettl1, Mettl14, Mettl15, Mettl16, Mettl17, Mettl18, Mettl21a, Mettl22, Mettl23, Mettl25, Mettl25b, Mettl26, Mettl27,
Mettl2a, Mettl4, Mex3b, Mfap1a, Mfap3, Mfhas1, Mfn2, Mfsd11, Mfsd4b, Mfsd8, Mgat5b, Mgme1, Mgrn1, Mib1, Mib2, Micall1, Micu1, Micu3, Mid1, Mid1ip1, Mideas, Midn, Mief1, Mief2, Mien1,
Mier2, Mier3, Miga2, Miip, Mims2, Mindy1, Mindy3, Mink1, Mip, Mipep, Mipol1, Mis18a, Miso1, Mitd1, Mix23, Mkks, Mknk1, Mks1, Mlh3, Mlkl, Mllt1, Mllt11, Mlxip, Mlycd, Mmaa,
Mmachc, Mmd, Mmgt1, Mmp14, Mmp2, Mmp8, Mms22l, Mmut, Mn1, Mnd1, Mnda, Mnmip1, Mnt, Mob3c, Mocs1, Mocs3, Mon1a, Mon1b, Morc2, Mospd1, Mospd2, Mospd3, Mov10, Mpdu1, Mpg,
Mphosph6, Mphosph9, Mpo, Mpp7, Mppe1, Mpv17l2, Mpz, Mpzl2, Mr1, Mrap2, Mrc1, Mre11, Mreg, Mri1, Mrm1, Mrm2, Mrm3, Mrnip, Mroh1, Mrpl10, Mrpl14, Mrpl15, Mrpl19, Mrpl2, Mrpl35,
Mrpl36, Mrpl4, Mrpl46, Mrpl47, Mrpl49, Mrpl55, Mrpl57, Mrps10, Mrps12, Mrps15, Mrps17, Mrps2, Mrps27, Mrps28, Mrps30, Mrps34, Mrps35, Mrps5, Mrrf, Mrtfa, Ms4a4c, Ms4a6a, Ms4a7, Msantd2, Msantd4,
Msantd7, Msc, Msh3, Msln, Msmp, Msra, Msrb2, Msrb3, Mss51, Mst1, Mtap, Mtbp, Mtcp1, Mterf2, Mterf3, Mterf4, Mtfmt, Mtfp1, Mtg1, Mthfd1l, Mthfs, Mthfsd, Mtif2, Mtif3, Mtm1,
Mtmr11, Mtmr14, Mtmr9, Mtnap1, Mto1, Mtpap, Mtres1, Mtrf1, Mtrr, Mturn, Mtus1, Mtx1, Mtx3, Mul1, Mus81, Mustn1, Mvd, Mxd1, Mxra8, Myadml2, Mybl1, Mybl2, Mybpc2, Mycl, Myd88,
Myh10, Myh6, Myh9-2, Myl4, Mylk, Myo10, Myo19, Myo1b, Myo1f, Myo6, Myof, Mzt1, Mzt2, N4bp1, Naa30, Naa38, Naa40, Naaa, Nab1, Nab2, Nacc1, Nadsyn1, Naf1, Naga, Nagk,
Naglu, Nagpa, Naif1, Naip6, Nanp, Napb, Napg, Naprt, Napsa, Nars2, Nat10, Natd1, Nav1, Nav2, Naxd, Nbas, Nbeal1, Nbeal2, Ncdn, Nceh1, Ncf4, Nckipsd, Ncoa3, Ncoa5, Ncoa6,
Ncoa7, Ncor2, Ncr3, Ndc1, Ndor1, Ndrg1, Ndst1, Ndufa12, Ndufaf1, Ndufaf4, Ndufaf5, Ndufaf6, Ndufaf7, Ndufaf8, Ndufs5-ps2, Neb, Nebl, Necap1, Nedd1, Nedd4l, Neil3, Nek1, Nek2, Nek4, Nek6,
Nek8, Nelfb, Nelfe, Nemp1, Nemp2, Neu1, Neu3, Neurl2, Neurl4, Nf2, Nfam1, Nfatc1, Nfkb2, Nfkbib, Nfkbid, Nfkbie, Nfkbil1, Nfkbiz, Nfs1, Nfu1, Nfya, Ngp, Nhej1, Nherf2, Nhlrc2,
Nhlrc3, Niban1, Niban2, Nicn1, Nid1, Nif3l1, Nipal1, Nipal3, Nipsnap1, Nipsnap3b, Nkain1, Nkd1, Nkd2, Nkg7, Nkiras1, Nle1, Nlrc5, Nlrp3, Nme3, Nme5, Nme7, Nmnat1, Nmral1, Nmrk1, Nmt2,
Nmur1, Nnat, Noa1, Nob1, Noc2l, Noc3l, Noc4l, Noct, Nod1, Nol10, Nol6, Nol9, Nomo1, Nop14, Nop2, Nop9, Nopchap1, Nostrin, Notch2, Notch3, Notum, Npc1, Npdc1, Npepl1, Npff,
Nphs2, Npl, Nploc4, Npr3, Nprl2, Nprl3, Nqo2, Nr1d1, Nr1i3, Nr2c1, Nr2c2ap, Nradd, Nrarp, Nrbf2, Nrbp2, Nrde2, Nrep, Nrg4, Nrip2, Nrip3, Nrm, Nrp2, Nsg2, Nsl1, Nsmce1,
Nsrp1, Nsun5, Nsun6, Nt5c3a, Nt5c3b, Nt5dc3, Nt5e, Ntaq1, Ntmt1, Ntng2, Ntpcr, Ntrk3, Nuak1, Nucb2, Nudcd1, Nudt12, Nudt13, Nudt14, Nudt16, Nudt18, Nudt2, Nudt22, Nudt7, Nudt8, Nudt9,
Nufip1, Numb, Nup188, Nup37, Nup42, Nup43, Nupr2, Nus1, Nxn, Nxpe1, Nxpe3, Nxt2, Nynrin, Oard1, Oas1b, Oasl2, Obi1, Ocel1, Ociad2, Ocrl, Odr4, Ofd1, Ogfod1, Ogfod3, Ogfrl1,
Ogn, Olfml2b, Olig1, Omg, Ooep, Opa3, Ophn1, Oplah, Optn, Orai1, Orai3, Orc1, Orc5, Orc6, Osbpl3, Osbpl7, Osgep, Osgepl1, Osgin2, Osmr, Ostm1, Otud1, Otud3, Otud6b, Otud7b,
Otulin, Oxld1, P2rx1, P2rx5, P2ry10b, P2ry13, P3h3, P4ha3, Pabir1, Pabpc4, Pacc1, Pacrgl, Paf1, Paip2b, Pak1, Pak1ip1, Pak4, Palb2, Pald1, Pals1, Pals2, Pank1, Pank4, Panx1, Paox,
Paqr5, Paqr7, Paqr8, Parm1, Parn, Parp10, Parp12, Parp3, Parp8, Parpbp, Pars2, Parva, Pask, Patj, Patl1, Patz1, Pax1, Pax5, Pax9, Paxip1, Pbk, Pbx1, Pbx3, Pcbd1, Pcbd2,
Pccb, Pcdh7, Pcdhb10, Pcdhga10, Pcdhga11, Pcdhga2, Pcdhga8, Pcdhga9, Pcdhgb4, Pcdhgb5, Pcdhgb6, Pced1a, Pcgf5, Pcgf6, Pcid2, Pcif1, Pcnt, Pcnx1, Pcnx3, Pcolce2, Pcyox1l, Pcyt1a, Pdcd1-2, Pdcd1lg2, Pdcd2l,
Pde4dip, Pde6c, Pde6h, Pde7b, Pde8a, Pdf, Pdgfrb, Pdia5, Pdik1l, Pdk3, Pdk4, Pdlim2, Pdlim3, Pdlim4, Pdlim7, Pdpr, Pdrg1, Pdss2, Pdxdc1, Pdxk, Pdxp, Pdzk1, Pdzrn4, Peak1, Peg3,
Pelp1, Per1, Per3, Perp, Pex1, Pex10, Pex11b, Pex12, Pex16, Pex26, Pex3, Pex39, Pex7, Pfas, Pgam2, Pgap1, Pgap3, Pgls, Pgm1, Pgm2, Pgm2l1, Pgm3, Pgm5, Pgp, Pgpep1,
Pgrmc2, Pgs1, Phactr2, Phc1, Phc2, Phc3, Phf23, Phf7, Phf8l, Phka1, Phka2, Phkb, Phlda1, Phlda3, Phlpp1, Phlpp2, Phospho1, Phospho2, Phtf2, Phyhd1, Phykpl, Pi16, Pi4k2a, Pias4, Pick1,
Piga, Pigc, Pigh, Pigm, Pign, Pigo, Pigp, Pigq, Pigs, Pigt, Pigu, Pigv, Pigw, Pigy, Pih1d1, Pih1d2, Pik3ap1, Pik3c2b, Pik3cb, Pik3r3, Pik3r4, Pik3r5, Pilrb1l3, Pim2, Pink1,
Pinx1, Pip4k2b, Pip4p2, Pip5k1a, Pip5k1b, Pipox, Pitpnc1, Pitpnm1, Pitpnm2, Pitrm1, Piwil4, Pja1, Pkd1, Pkd2, Pkig, Pkn3, Pknox1, Pkp1, Pkp4, Pla2g15, Pla2g4b, Pla2g4c, Pla2g6, Plag1, Plagl2,
Plbd2, Plcd1, Pld3, Pld4, Plekha2, Plekha3, Plekha5, Plekha8, Plekhb1, Plekhb2, Plekhf1, Plekhg2, Plekhg3, Plekhg5, Plekhh3, Plekhm1, Plekhm3, Plekhn1, Plekho2, Plgrkt, Plin4, Plin5, Plk2, Plk5, Plod1,
Plp2, Plpbp, Plpp5, Plpp6, Pls3, Plscr1, Plscr4, Plvap, Plxna1, Plxnb1, Plxnb2, Plxnc1, Plxnd1, Pm20d2, Pml, Pmm1, Pms1, Pms2, Pmvk, Pnkd, Pnkp, Pnma2, Pno1, Pnpla4, Pnpla6,
Pnpla7, Poc1a, Poc1b, Poc5, Podxl, Podxl2, Pofut1, Pofut2, Pofut4, Pogk, Poglut1, Poglut2, Poglut3, Pold1, Pold2, Pole, Pole2, Pole4, Polh, Poli, Poll, Polm, Polq, Polr1a, Polr1b,
Polr1e, Polr1f, Polr1g, Polr2h, Polr3b, Polr3c, Polr3d, Polr3e, Polr3f, Polr3g, Polr3gl, Polrmt, Pom121, Pomgnt1, Pomk, Pomt1, Pomt2, Pon2, Pop1, Pot1b, Pou2af1, Pou2f1, Pp2d1, Ppara, Pparg,
Ppargc1b, Ppcs, Ppfia1, Ppfibp1, Ppfibp2, Pphln1, Ppic, Ppidl1, Ppl, Ppm1d, Ppm1e, Ppm1f, Ppm1h, Ppm1k, Ppm1l, Ppm1m, Ppme1, Ppp1r13b, Ppp1r15a, Ppp1r16a, Ppp1r18, Ppp1r26, Ppp1r2l1, Ppp1r37, Ppp1r3b,
Ppp1r3c, Ppp2r1b, Ppp2r3b, Ppp2r5b, Ppp2r5d, Ppp2r5e, Ppp3cc, Pprc1, Pptc7, Ppwd1, Pradc1, Pram1, Prdm10, Prdm15, Prdm4, Prdm5, Prelp, Prepl, Prex1, Prex2, Prf1, Prickle3, Prickle4, Primpol, Prkaa1,
Prkab2, Prkag2, Prkar2a, Prkca, Prkci, Prkrip1, Prmt2, Prmt2ip, Prmt5, Prorp, Prorsd1, Pros1, Proser1, Proser3, Prr11, Prr15, Prr3, Prr32, Prr5, Prrc1, Prrc2a, Prrg4, Prrt1, Prrx1, Prss3,
Prss53, Prtfdc1, Prune1, Prxl2a, Psd3, Pskh1, Psmb6l1, Psmc3ip, Psmd9, Psme3, Psmg1, Psmg2, Psmg3, Psph, Pspn, Pstk, Ptafr, Ptcd1, Ptcd2, Ptch1, Ptdss2, Pter, Ptger1, Ptger4, Ptges,
Ptges2, Ptgr3, Ptk7, Ptpn12, Ptpn13, Ptpn4, Ptpn9, Ptprd, Ptprg, Ptprj, Ptprk, Ptprn, Ptrh1, Ptrh2, Ptrhd1, Pum3, Pura, Pus1, Pus3, Pus7, Pusl1, Pvalb, Pvr, Pwp1, Pwp2,
Pxdc1, Pxk, Pxmp4, Pxylp1, Pycr2, Pygo2, Pyroxd1, Pyroxd2, Q6QI52_RAT, Q7TPL0_RAT, Qki, Qng1, Qpctl, Qprt, Qrsl1, Qser1, Qsox1, Qsox2, Qtgal, Qtman, R3hcc1l, R3hdm1, R3hdm2, R3hdm4, Rab11fip2,
Rab11fip3, Rab11fip4, Rab19, Rab20, Rab22a, Rab23, Rab25, Rab26, Rab27b, Rab2b, Rab30, Rab31, Rab32, Rab34, Rab39a, Rab3d, Rab3il1, Rab40b, Rab40c, Rab43, Rab4a, Rab7b, Rab9a, Rabepk, Rabgef1,
Rabl3, Rad1, Rad51c, Rad52, Rad54b, Rad54l, Rad9a, Rad9b, Rai14, Ralgapa2, Ralgps1, Ranbp10, Rap1gds1, Rap2b, Rapgef1, Rapgef5, Raph1, Rarg, Rars2, Rasa3, Rasa4, Rasal2, Rasd1, Rasgrp3, Rasl12,
Rassf1, Rassf3, Rassf4, Rbak, Rbbp9, Rbfox2, Rbks, Rbm12, Rbm15b, Rbm18, Rbm19, Rbm28, Rbm34, Rbm43, Rbm47, Rbm48, Rbm8a, Rbms1, Rbms2, Rbms3, Rbmx2, Rbmxl1, Rbp1, Rbp7, Rbsn,
Rcan1, Rcan3, Rcc1l, Rce1, rCG_21066, rCG_21069, rCG_42402, rCG_62717, rCG_63365, Rcl1, Rcor3, Rd3l, Rdh10, Rdh13, Rdh14, Rdm1, Rec114, Recql5, Redic1, Reep3, Reep4, Relb, Rell1, Relt, Repin1,
Rere, Retn, Retnlg, Retreg2, Rex1bd, Rex2l3, Rexo1, Rexo2, Rexo5, Rfesd, Rflnb, Rfng, Rft1, Rfx1, Rfx3, Rfxank, RGD1311745, RGD1559575, RGD1565478, Rgl2, Rgp1, Rgs12, Rgs16, Rgs3, Rhbdd2,
Rhbdd3, Rhbdf2, Rhbdl2, Rhbdl3, Rhd, Rhobtb2, Rhof, Rhog, Rhoj, Rhoq, Rhot1, Ric8b, Rig1, Rin2, Rin3, Ring1, Rinl, Rint1, Riok2, Riox1, Ripk1, Ripk2, Rit1, Rita1, Rlig1,
Rmdn1, Rmdn3, Rmi2, Rmp24, Rmp64, Rn50_10_0699.2, Rn50_10_0702.4, Rn50_10_0706.2, Rn50_13_0829.4, Rn50_X_0714.1, Rn50_X_1141.3, Rnaseh1, Rnaseh2c, Rnasek, Rnasel, Rnd3, Rnf103, Rnf121, Rnf122, Rnf123, Rnf126, Rnf141, Rnf144a, Rnf144b, Rnf166,
Rnf168, Rnf170, Rnf181, Rnf185, Rnf19b, Rnf20, Rnf214, Rnf215, Rnf216, Rnf217, Rnf25, Rnf26, Rnf31, Rnf34, Rnf41, Rnf43, Rnf44, Rnf5, Rnf8, Rngtt, Rnls, Rnpepl1, Ro60, Rogdi, Rora

Term: thymus
A glandular structure of largely lymphoid tissue that functions especially in the development of the body's immune system, is present in the young of most vertebrates typically in the upper anterior chest or at the base of the neck, and tends to atrophy in the adult.
Identifier: BTO:0001374
Parent terms: is a lymphoid tissue; is a endocrine gland; part of thorax; part of immune system
